Kawasaki disease
Danio rerio, Alliance of Genome Resources disease annotations

A lymphadenitis characterized by swelling of cervical lymph nodes in infants and young children and inflammation of medium-sized blood vessels and that symptoms of fever, congestion of ocular conjunctivae, reddening of lips, reddening of oral cavity, protuberance of tongue papillae and edema of extremities.

Identifier: DOID:13378
Synonyms: acute febrile MCLS; acute febrile mucocutaneous lymph node syndrome; infantile polyarteritis; Kawasaki's disease; Kawasaki syndrome; KD
Parent terms: is a lymphadenitis; is a syndrome; is a vasculitis; is a vascular skin disease
Evidence codes: IEA electronic annotation

Associated genes (37):
- adipoqa (adiponectin, C1Q and collagen domain containing, a): marker via orthology, IEA based on ADIPOQ (Hsa)
- adipoqb (adiponectin, C1Q and collagen domain containing, b): marker via orthology, IEA based on ADIPOQ (Hsa)
- apcs (amyloid P component, serum): implicated via orthology, IEA based on CRP (Hsa)
- ccr11.1 (chemokine (C-C motif) receptor 11.1): implicated via orthology, IEA based on CCR2 (Hsa), CCR5 (Hsa); IEA based on CCR5 (Hsa)
- ccr2 (C-C motif chemokine receptor 2): implicated via orthology, IEA based on CCR2 (Hsa), CCR5 (Hsa); IEA based on CCR5 (Hsa)
- cd40 (CD40 molecule, TNF receptor superfamily member 5): implicated via orthology, IEA based on CD40 (Hsa)
- cd40lg (CD40 ligand): implicated via orthology, IEA based on CD40LG (Hsa)
- clu (clusterin): marker via orthology, IEA based on CLU (Hsa)
- crp3 (C-reactive protein 3): implicated via orthology, IEA based on CRP (Hsa)
- crp4 (C-reactive protein 4): implicated via orthology, IEA based on CRP (Hsa)
- crp5 (c-reactive protein, pentraxin-related 5): implicated via orthology, IEA based on CRP (Hsa)
- crp6 (C-reactive protein 6): implicated via orthology, IEA based on CRP (Hsa)
- crp7 (C-reactive protein 7): implicated via orthology, IEA based on CRP (Hsa)
- flt1 (fms related receptor tyrosine kinase 1): marker via orthology, IEA based on FLT1 (Hsa)
- hbl1 (hexose-binding lectin 1): implicated via orthology, IEA based on MBL2 (Hsa)
- hbl2 (hexose-binding lectin 2): implicated via orthology, IEA based on MBL2 (Hsa)
- hbl4 (hexose-binding lectin 4): implicated via orthology, IEA based on MBL2 (Hsa)
- hmgb1a (high mobility group box 1a): marker via orthology, IEA based on HMGB1 (Hsa)
- hmgb1b (high mobility group box 1b): marker via orthology, IEA based on HMGB1 (Hsa)
- hmox1a (heme oxygenase 1a): implicated via orthology, IEA based on HMOX1 (Hsa)
- hmox1b (heme oxygenase 1b): implicated via orthology, IEA based on HMOX1 (Hsa)
- hp (haptoglobin): marker via orthology, IEA based on HP (Hsa)
- hsp70.1 (heat shock cognate 70-kd protein, tandem duplicate 1): implicated via orthology, IEA based on HSPA1A (Hsa), HSPA1L (Hsa)
- hsp70.3 (heat shock cognate 70-kd protein, tandem duplicate 3): implicated via orthology, IEA based on HSPA1A (Hsa), HSPA1L (Hsa)
- hsp70l (heat shock cognate 70-kd protein, like): implicated via orthology, IEA based on HSPA1A (Hsa), HSPA1L (Hsa)
- hspa1b (heat shock protein family A (Hsp70) member 1B): implicated via orthology, IEA based on HSPA1A (Hsa), HSPA1L (Hsa)
- il1b (interleukin 1, beta): marker via orthology, IEA based on IL1B (Hsa)
- mbl2 (mannose binding lectin 2): implicated via orthology, IEA based on MBL2 (Hsa)
- mmp9 (matrix metallopeptidase 9): marker via orthology, IEA based on MMP9 (Hsa)
- nppb (natriuretic peptide B): marker via orthology, IEA based on NPPB (Hsa)
- sele (selectin E): marker via orthology, IEA based on SELP (Hsa)
- selp (selectin P): marker via orthology, IEA based on SELP (Hsa)
- tlr4ba (toll-like receptor 4b, duplicate a): marker via orthology, IEA based on TLR4 (Hsa)
- tnfa (tumor necrosis factor a (TNF superfamily, member 2)): implicated via orthology, IEA based on TNF (Hsa)
- tnfb (tumor necrosis factor b (TNF superfamily, member 2)): implicated via orthology, IEA based on TNF (Hsa)
- vegfaa (vascular endothelial growth factor Aa): implicated via orthology, IEA based on VEGFA (Hsa)
- vegfab (vascular endothelial growth factor Ab): implicated via orthology, IEA based on VEGFA (Hsa)
